Organism: Homo sapiens
Source: Gene Ontology annotations
Aspect: biological process
Evidence codes: IBA biological aspect of ancestor; IDA direct assay; IEA electronic annotation; IEP expression pattern; IMP mutant phenotype; ISS sequence or structural similarity; TAS traceable author statement

Genes annotated directly (10):
- FOXF1 (forkhead box F1): involved in, IMP PMID:19500772
- ILDR2 (immunoglobulin like domain containing receptor 2): involved in, IBA
- ISL1 (ISL LIM homeobox 1): involved in, ISS
- MET (MET proto-oncogene, receptor tyrosine kinase): involved in, IBA
- NKX6-1 (NK6 homeobox 1): involved in, ISS
- PROX1 (prospero homeobox 1): involved in, IEP PMID:11789987; IEA
- PTF1A: involved in, IMP PMID:15543146
- SELENOT (selenoprotein T): involved in, ISS
- TCF7L2 (transcription factor 7 like 2): involved in, TAS PMID:18216022
- ZNF808 (zinc finger protein 808): involved in, IDA PMID:37973953

Genes annotated directly: involved in, IEA (6):
- HNF1A (HNF1 homeobox A)
- HNF1B (HNF1 homeobox B)
- MEIS2 (Meis homeobox 2)
- PDX1 (pancreatic and duodenal homeobox 1)
- PROX2 (prospero homeobox 2)
- WFS1 (wolframin ER transmembrane glycoprotein)

Further genes annotated to more specific terms (30):
ARX, BAK1, BMP4, BMP5, BMP6, CCDC39, CCDC40, CDH2, CDK6, DLL1, DNAAF1, DSG2, EIF2AK3, FOXA2, IL6, IL6R, INSM1, MIR541, MNX1, NEUROD1, NPHP3, NR5A2, PAX4, PAX6, PDPK1,
RFX3, RFX6, SRP54, WLS, ZIC3

GO term: pancreas development
The process whose specific outcome is the progression of the pancreas over time, from its formation to the mature structure. The pancreas is an endoderm derived structure that produces precursors of digestive enzymes and blood glucose regulating hormones.
Identifier: GO:0031016
Parent terms: is a animal organ development
Child terms with annotated genes: exocrine pancreas development (4); endocrine pancreas development (25); determination of pancreatic left/right asymmetry (5)
